GO term: nucleus (part 1 of 9)
Species: Arabidopsis thaliana
Database: Gene Ontology annotations
Description: A membrane-bounded organelle of eukaryotic cells in which chromosomes are housed and replicated. In most cells, the nucleus contains all of the cell's chromosomes except the organellar chromosomes, and is the site of RNA synthesis and processing. In some species, or in specialized cell types, RNA metabolism or DNA replication may be absent.
Identifier: GO:0005634
Synonyms: cell nucleus
Parent terms: is a intracellular membrane-bounded organelle
Child terms with annotated genes: nuclear envelope (172); nuclear microtubule (12); nuclear lumen (1101); germ cell nucleus (6); megasporocyte nucleus (9); primary endosperm nucleus (1); generative cell nucleus (3); microsporocyte nucleus (1); nuclear protein-containing complex (917)
Aspect: cellular component
Evidence codes: EXP inferred from experiment; HDA high-throughput direct assay; IBA biological aspect of ancestor; IC inferred by curator; IDA direct assay; IEA electronic annotation; IMP mutant phenotype; IPI physical interaction; ISM sequence model; ISS sequence or structural similarity; NAS non-traceable author statement; TAS traceable author statement

Genes annotated directly (2873):
- ckl3: is active in, IBA | located in, IDA PMID:16126836; IDA PMID:23897926; IEA
- AT2G41710: is active in, IBA | located in, IC PMID:10948255; IEA; ISM
- WRKY42: is active in, IBA | located in, IDA PMID:33689931; IEA; ISM
- AT5G05550: is active in, IBA | located in, IDA PMID:26571494; IDA PMID:27694846; IEA; ISM
- SNI1 (negative regulator of systemic acquired resistance (SNI1)): is active in, IBA | located in, IDA PMID:10458608; IDA PMID:16766691; IEA; ISM
- GL3: is active in, IBA | located in, IDA PMID:15590742; IDA PMID:21914815; IEA; ISM
- MSRB3: located in, HDA PMID:14617066
- AtRZ-1c: is active in, IBA | located in, IDA PMID:20850334; IEA; ISM
- HSF3: is active in, IBA | located in, IDA PMID:19945192; IDA PMID:21931939; IEA; ISM
- NFXL2 (NF-X1-type zinc finger protein NFXL2): is active in, IBA | located in, IDA PMID:22073231; IEA; ISM
- TPX2: located in, IDA PMID:18941054; ISM
- TIC: is active in, IBA | located in, IDA PMID:17496120; IEA; ISM
- AT1G15400: is active in, IBA | located in, IDA PMID:32240168; ISM
- AT1G17620: located in, HDA PMID:28887381; ISM
- XPB1: located in, HDA PMID:15610358; IEA; ISM
- AT5G35110: located in, IDA PMID:36840200; ISM
- IPK1: is active in, IBA | located in, IDA PMID:25155524; ISM
- PI: is active in, IBA | located in, IDA PMID:8698240; IEA; ISM
- MYB77: is active in, IBA | located in, IDA PMID:17675404; IEA; ISM
- SKP1: is active in, IBA | located in, IDA PMID:11387208; IEA
- STM: is active in, IBA | located in, IDA PMID:16513846; IDA PMID:29742441; IEA; ISM
- AT5G32450: located in, IDA PMID:30703564
- AT1G18210: located in, HDA PMID:28887381; ISM
- VIP5: located in, IDA PMID:20363855; IEA; ISM
- AT5G50360: located in, IDA PMID:28857190; ISM
- TCP9: is active in, IBA | located in, HDA PMID:15610358; IDA PMID:22718775; IEA
- AL2: is active in, IBA | located in, IDA PMID:19154204; IEA; ISM
- CCT: is active in, IBA | located in, IDA PMID:22247249; IEA; ISM
- EMB2107: located in, IDA PMID:19252082; IEA; ISM
- AT3G27120: is active in, IBA | located in, IDA PMID:26161528; IEA; ISM
- AT5G21280: is active in, IBA | located in, IDA PMID:31250033; IEA; ISM
- AT2G45730: is active in, IBA | located in, IDA PMID:34406456; IEA; ISM
- AT1G48090: located in, HDA PMID:28887381
- ACBP4: colocalizes with, IDA PMID:18836139
- JAZ6: is active in, IBA | located in, IDA PMID:17637677; IDA PMID:24204266; IEA
- AT5G40880: located in, IDA PMID:33947021
- CCS52A2: located in, IDA PMID:20018602; IEA; ISM
- PNM1: is active in, IBA | located in, IDA PMID:21297037; IEA
- AT1G78020: is active in, IBA | located in, IDA PMID:24600465; IDA PMID:29406622; IEA
- DEL2: located in, IDA PMID:11867638; IEA; ISM
- BEL1: is active in, IBA | located in, IDA PMID:8521490; IEA; ISM
- AT3G51290: located in, EXP PMID:23498857; IEA; ISM
- AT5G23540: is active in, IBA | located in, TAS PMID:11742986
- emb1345: located in, EXP PMID:23104832; IEA; ISM
- HPY2: is active in, IBA | located in, IDA PMID:19666737; IDA PMID:19682286; IEA; ISM
- QQT1: located in, EXP PMID:17419841; IEA; ISM
- PKDM7D: is active in, IBA | located in, IDA PMID:32572214; IEA; ISM
- EMF1 (embryonic flower 1 (EMF1)): is active in, IBA | located in, IDA PMID:18281509; IEA; ISM
- AT4G17950: is active in, IDA PMID:41644063; IBA | located in, ISS; IEA
- RABG3d: located in, HDA PMID:28887381
- SNRK2.7 (SNF1-related protein kinase 2.7): located in, IDA PMID:20375108; IEA; ISM
- CRF7: is active in, IBA | located in, IDA PMID:21443605; IEA; ISM
- FHA2 (SMAD/FHA domain-containing protein): is active in, IBA | located in, IDA PMID:23192389; IEA; ISM
- bHLH093: is active in, IBA | located in, IDA PMID:26758694; IEA; ISM
- AT3G10040: located in, IDA PMID:25226037; ISM
- AT3G57370: located in, IDA PMID:24723406; ISM
- AT4G18950: located in, HDA PMID:15610358
- NRPB3: located in, HDA PMID:15610358; IDA PMID:26989174; IEA; ISM
- EXO70C1: located in, IDA PMID:28356503; ISM
- AT1G07050: is active in, IBA | located in, IDA PMID:29852518; IEA; ISM
- BZIP24: is active in, IBA | located in, EXP PMID:18703123; IDA PMID:19248824; IEA; ISM
- PUB13: is active in, IBA | located in, IDA PMID:18552232; IEA; ISM
- MYB15: located in, EXP PMID:17015446; IEA; ISM
- SOB5: located in, IDA PMID:29467189; ISM
- MYB0: is active in, IBA | located in, TAS PMID:9625690; IEA; ISM
- PP2A-2: is active in, IBA | located in, HDA PMID:15469496; IDA PMID:22404109; IEA
- AT2G34480: located in, IDA PMID:27502163
- AT3G24880: located in, IDA; IEA; ISM
- TFL1: is active in, IBA | located in, IDA PMID:21890645
- ZAR1: located in, IDA PMID:28652264; IEA; ISM
- CYP71: located in, IDA PMID:17704213; IEA; ISM
- WRKY45: is active in, IBA | located in, IDA PMID:24586044; ISS; IEA; ISM
- CIB1: is active in, IBA | located in, IDA PMID:18988809; IEA; ISM
- AT5G14600: located in, IDA PMID:34406456; IEA; ISM
- AtRZ-1b (RNA-binding (RRM/RBD/RNP motifs) family protein with retrovirus zinc finger-like domain-containing protein): is active in, IBA | located in, IDA PMID:20850334; IEA; ISM
- AT5G65040: is active in, IBA | located in, IDA PMID:24600465; IDA PMID:29945970; IEA
- CKA1: is active in, IBA | located in, IDA PMID:16926165; IEA; ISM
- CKB3: located in, IDA PMID:16926165; IEA; ISM
- AT1G20760: located in, HDA PMID:28887381
- AXR3 (AUX/IAA transcriptional regulator family protein): is active in, IBA | located in, IDA PMID:15994909; IDA PMID:22912871; IEA; ISM
- CYP94D1: located in, HDA PMID:28887381
- SPY: is active in, IBA | located in, IDA PMID:12068105; TAS PMID:12068105; EXP PMID:31899321; IEA; 1 more
- AT5G02530: is active in, IBA | located in, IDA PMID:39658301
- emb2444: located in, IDA PMID:31542701; IDA PMID:32989172; IEA; ISM
- AT3G44450 (uncharacterized protein): is active in, IDA PMID:37299199; IBA | located in, EXP PMID:27846570; IEA; ISM
- HOS1: is active in, IBA | located in, IDA PMID:11297514; IDA PMID:22960247; IEA; ISM
- LD (Homeodomain-like superfamily protein): is active in, IBA | located in, IDA PMID:10363371; IDA PMID:17138694; IEA; ISM
- CAT1: located in, HDA PMID:28887381; ISM
- ATAN11: is active in, IBA | located in, IDA PMID:21357491; IEA
- PAR2: is active in, IBA | located in, IDA PMID:17948056; IEA
- ELO3: is active in, IBA | located in, EXP PMID:20080602; EXP PMID:22026817; IDA PMID:22404109; IEA; 1 more
- GDU1 (glutamine dumper 1): located in, HDA PMID:14617066
- BLH3: is active in, IBA | located in, IDA PMID:16513846; IEA; ISM
- RGS1: located in, IDA PMID:16714312
- AT3G26000: located in, IDA PMID:26386272
- MYC4: is active in, IBA | located in, IDA PMID:21335373; IEA; ISM
- AT1G05340 (cysteine-rich TM module stress tolerance protein): located in, IDA PMID:21443605; IDA PMID:29272523; IEA; ISM
- MYB85 (myb domain protein 85): located in, IDA PMID:18952777; IEA; ISM
- HFR1: is active in, IBA | located in, TAS PMID:10995393; IDA PMID:15705947; IDA PMID:19482971; IDA PMID:21692804; 2 more
- AGL80 (AGAMOUS-like 80): is active in, IBA | located in, IDA PMID:16798889; IDA PMID:18713950; IEA; ISM
- AT5G06550: is active in, IBA | located in, IDA PMID:22483719; IEA; ISM
- RBP47C': located in, ISS; IEA; ISS PMID:11105760
- AT3G24860: located in, IDA PMID:29420810; ISM
- RABA3: located in, HDA PMID:14617066; ISM
- NMD3: is active in, IBA | located in, IDA PMID:22558264; IEA; ISM
- TGA9: is active in, IBA | located in, IDA PMID:20805327; IEA; ISM
- MAD2: located in, IDA PMID:22457071; IEA; ISM
- RHA2A: located in, EXP PMID:21478367; IEA
- LEA3: located in, IDA PMID:25005920; IEA
- CDS1: located in, HDA PMID:28887381
- SYD: is active in, IBA | located in, IDA PMID:16640604; IPI PMID:36471048; IEA; ISM
- AT1G54500: located in, HDA PMID:28887381
- AT2G25420: is active in, IBA | located in, IDA PMID:33615694; ISM
- REV (Homeobox-leucine zipper family protein / lipid-binding START domain-containing protein): is active in, IBA | located in, IDA PMID:10559440; IDA PMID:16581911; IEA; ISM
- FRS5: located in, IDA PMID:41021648; IEA; ISM
- JAZ8: is active in, IBA | located in, EXP PMID:22327740; IEA; ISM
- AT3G49910: located in, HDA PMID:14617066
- BPM5: is active in, IBA | located in, IDA PMID:19843165; IEA; ISM
- AT5G46520: located in, IDA PMID:23275581; IEA
- COL9: is active in, IBA | located in, IDA PMID:16115071; IEA; ISM
- SPCH (basic helix-loop-helix (bHLH) DNA-binding superfamily protein): is active in, IBA | located in, IDA PMID:19008449; IEA; ISM
- XLG1: located in, IDA PMID:17999646; IEA
- AT4G24970 (Histidine kinase-, DNA gyrase B-, and HSP90-like ATPase family protein): is active in, IBA | located in, EXP PMID:27171361; ISS; IEA; ISM
- HEXO3: located in, HDA PMID:28887381
- CDC2: is active in, IBA | located in, IDA PMID:20018602; IEA; ISM
- AT5G43930: located in, IDA PMID:31701600; ISM
- DAZ1: located in, EXP PMID:24876252; IEA; ISM
- AT5G55670: located in, IDA PMID:41066534; ISM
- bZIP: is active in, IBA | located in, IDA PMID:21878550; IEA; ISM
- MPK6: is active in, IBA | located in, EXP PMID:31235876; IEA; ISM
- AT5G18340: colocalizes with, IDA PMID:30591216 | located in, ISM
- BRX: located in, IDA PMID:15031265; IEA; ISM
- U2A': located in, HDA PMID:14617066; IEA; ISM
- AT1G55660: is active in, IDA PMID:28608936
- SK18: is active in, IBA | located in, IDA PMID:34048950; IEA; ISM
- EBS: is active in, IBA | located in, IDA PMID:12837946; IEA; ISM
- JR1: located in, HDA PMID:14617066; IDA PMID:26392261
- XRN2: is active in, IBA | located in, IDA PMID:11106401; IEA; ISM
- RPT5B: located in, IDA PMID:17081979; IEA; ISM
- SRD2: located in, IDA PMID:16098103; IEA; ISM
- AT1G55760: is active in, IBA | located in, IDA PMID:31817461
- AT1G08180: located in, IDA PMID:17098811; IEA; ISM
- RAN2: located in, HDA PMID:15610358; IEA; ISM
- SERAT2;1: located in, HDA PMID:14617066
- FRS7: located in, IDA PMID:38346986; IEA; ISM
- MYB62: is active in, IBA | located in, IDA PMID:19529828; IEA; ISM
- bHLH11: is active in, IBA | located in, HDA PMID:15610358; IDA PMID:34894263; IEA; ISM
- RIK: located in, TAS PMID:16243907; IEA; ISM
- OVA9: located in, HDA PMID:28887381
- OHP2: located in, HDA PMID:28887381
- RCN1: is active in, IBA | located in, IDA PMID:18162590; EXP PMID:22404109; HDA PMID:28887381; IEA
- AT5G06270: located in, EXP PMID:28526410; EXP PMID:28526412; IDA PMID:39838097; IEA; 1 more
- ICK1: is active in, IBA | located in, IDA PMID:15749764; IDA PMID:20018602; IEA; ISM
- AT3G60320 (bZIP domain class transcription factor (DUF630 and DUF632)): is active in, IBA | located in, IDA PMID:26744214; IEA; ISM
- FIB4: located in, HDA PMID:14617066
- AT1G15415: located in, IDA PMID:19672620; ISM
- HAP13: located in, HDA PMID:28887381
- MYB82: is active in, IBA | located in, IDA PMID:24803498; IEA; ISM
- AT1G49750: located in, HDA PMID:28887381
- AT1G01760: located in, IDA PMID:23355609; IEA; ISM
- AT5G01720: located in, IDA PMID:30559192
- AL6: is active in, IBA | located in, IDA PMID:19154204; IEA; ISM
- AT1G72390: located in, IDA PMID:24127609; IEA
- FBX2: located in, IDA PMID:23166809; ISM
- OXS3: located in, EXP PMID:18980652; IDA PMID:31540691; IEA; ISM
- AT1G20870: is active in, IBA | located in, EXP PMID:25684209; IEA
- SAT32: located in, IDA PMID:19210750; ISM
- TLP2: located in, IDA PMID:22751378
- RLT2: located in, IDA PMID:22694359; IEA; ISM
- MS5: located in, IEA; ISM; ISS PMID:9750346
- DCL3: is active in, IBA | located in, IDA PMID:15024409; ISM
- Cpn60beta2 (TCP-1/cpn60 chaperonin family protein): located in, HDA PMID:14617066
- CPR1: is active in, IBA | located in, IDA PMID:19682297; IDA PMID:21873230; IEA
- SKP2A: located in, IDA PMID:18036202; IDA PMID:23166809; IEA; ISM
- AHL22: is active in, IBA | located in, IDA PMID:19517252; IDA PMID:22442143; IEA
- AT2G28130: located in, IPI with SNI1 PMID:24207055; ISM
- bZIP23: is active in, IBA | located in, IDA PMID:26306426; IEA; ISM
- HAT22: is active in, IBA | located in, EXP PMID:19245862; IEA; ISM
- PHYB: located in, IDA PMID:10225946; IDA PMID:15823535; IDA PMID:23371951; IDA PMID:24127609; 4 more
- CO: is active in, IBA | located in, IDA PMID:17138697; IDA PMID:24127609; EXP PMID:27015278; IEA; 1 more
- AT5G28780: located in, IDA PMID:40106934; ISM
- ATCHR12: is active in, IBA | located in, IPI PMID:36471048; IEA; ISM
- ZAP1: is active in, IBA | located in, IDA PMID:17264121; IEA; ISM
- CYCD5;1: is active in, IBA | located in, IDA PMID:20018602; ISM
- DOF2.4: is active in, IBA | located in, IDA PMID:16581911; IEA; ISM
- MYB33: is active in, IBA | located in, TAS PMID:11743113; IEA; ISM
- MYR2: is active in, IBA | located in, EXP PMID:24309816; IEA
- GTL1: located in, IDA PMID:19717615; IDA PMID:21169508; EXP PMID:29439132; IEA; 1 more
- ZAT11: located in, IDA PMID:25163803; IEA; ISM
- AT4G15475: colocalizes with, IDA PMID:30466592
- ATE2F2: located in, IDA PMID:11891240; HDA PMID:15610358; ISM
- ERF5: is active in, IBA | located in, IC PMID:10715325; TAS PMID:10715325; IDA PMID:32185689; TAS PMID:9687012; 2 more
- UBA2A: located in, IDA PMID:12024044; IDA PMID:18705666; IEA
- RAP2.2: is active in, IBA | located in, IC PMID:9192694; IEA; ISM
- LSM3B: located in, IDA PMID:23221597; IEA; ISM
- AXR1: located in, IDA PMID:9624055; IEA
- MPK9: is active in, IBA | located in, IDA PMID:19910530; ISM
- MBD9: located in, IDA PMID:19419532; IEA; ISM
- PYL6: is active in, IBA | located in, EXP PMID:25465408; IDA PMID:27357749; ISS; IEA
- SARD1: is active in, IBA | located in, IDA PMID:20921422; IEA; ISM
- TTG1: is active in, IBA | located in, IDA PMID:18434419
- AT2G42940: is active in, IBA | located in, IDA PMID:24804694; IEA; ISM
- HD2B: located in, IDA PMID:20331964; IDA PMID:28855334; IEA; ISM
- AT1G14570 (UBX domain-containing protein): is active in, IBA | located in, IDA PMID:23747397; IEA
- RPT2 (Phototropic-responsive NPH3 family protein): is active in, IBA | located in, IDA PMID:22158466; ISM; ISS PMID:10662859
- CAT3: located in, HDA PMID:28887381; ISM
- AT2G34160 (Alba DNA/RNA-binding protein): is active in, IBA | located in, IDA PMID:30576513; ISM
- PRR7: is active in, IBA | located in, IDA PMID:14563930; IEA; ISM
- SIM (cyclin-dependent protein kinase inhibitor): located in, IDA PMID:17098811; IEA; ISM
- MDAR6: located in, HDA PMID:28887381
- MDO1: located in, EXP PMID:23572541; IEA
- TOPP1: is active in, IBA | located in, EXP PMID:19329567; IEA
- BEH2: is active in, IBA | located in, IDA PMID:37926922; ISM
- AT1G60160: located in, HDA PMID:28887381
- STZ (salt tolerance zinc finger): is active in, IBA | located in, IDA PMID:15333755; IEA; ISM
- DRB4: located in, IDA PMID:15821876; IEA
- ABCI14: located in, HDA PMID:28887381
- AT2G27500: located in, HDA PMID:15610358
- RECQ4A: is active in, IBA | located in, EXP PMID:21265901; IEA; ISM
- IMB1: is active in, IBA | located in, IDA PMID:12969431; IEA; ISM
- WRKY8: is active in, IBA | located in, IDA PMID:20367464; IDA PMID:23451802; IEA; ISM
- RAC6: located in, HDA PMID:15469496
- AT1G64330: located in, HDA PMID:28887381
- SDG4: is active in, IBA | located in, IDA PMID:17978851; IEA; ISM
- ABF4: is active in, IBA | located in, IDA PMID:16299177; IEA; ISM
- AT1G23410: is active in, IBA | located in, HDA PMID:28887381; IEA
- SR34: located in, ISS PMID:10215626
- ILP1: is active in, IBA | located in, HDA PMID:15469496; IDA PMID:17012601; IEA; ISM
- AT2G24860: located in, IDA PMID:33751092
- emb1579: is active in, IBA | located in, IDA PMID:24009530; IEA
- MES5: located in, IDA PMID:35474139
- TMO6: is active in, IBA | located in, IDA PMID:16581911; IDA PMID:20220754; IEA; ISM
- AT4G06599: is active in, IBA | located in, IEA; ISS; ISM
- AT1G62970: is active in, IDA PMID:33445404 | located in, ISM
- STV1: colocalizes with, IDA PMID:30186745 | located in, ISS; IEA
- HB6: is active in, IBA | located in, IDA PMID:22172674; IEA; ISM
- LGO: located in, IDA PMID:17098811; IEA; ISM
- AT5G37690: located in, IDA PMID:39793584
- bZIP1: is active in, IBA | located in, IDA PMID:21938515; IEA; ISM
- AT2G40430 (Nop53 protein): located in, IDA PMID:26310197; ISM
- TT2: is active in, IBA | located in, IDA PMID:11549766; IEA; ISM
- RP1: located in, HDA PMID:28887381
- AT5G03380 (Heavy metal transport/detoxification superfamily protein): located in, IDA PMID:41167160
- SUF4: is active in, IBA | located in, IDA PMID:17079264; IDA PMID:17138694; IDA PMID:24451981; IEA; 1 more
- EMB1674: is active in, IBA | located in, IDA PMID:35671323; IEA
- AT1G20110: located in, EXP PMID:24843126; HDA PMID:28887381; EXP PMID:30962512; IEA; 1 more
- AT5G10200: located in, IDA PMID:27872246; ISM
- AT1G10120: is active in, IBA | located in, HDA PMID:14617066; IEA; ISM
- AT1G67180: located in, IDA PMID:24255109; IDA PMID:35412914; ISM
- ACC1: located in, HDA PMID:28887381
- AT1G63610: located in, HDA PMID:28887381
- AT3G53970: located in, IDA PMID:27109828
- PBRP: is active in, IBA | located in, EXP PMID:12697827; IEA; ISM
- TIR: is active in, IBA | located in, IDA PMID:33924478
- SFR6: located in, IDA PMID:19067974; IEA; ISM
- VRN5: located in, IDA PMID:17174094; IEA; ISM
- AT5G61670 (orange protein): located in, IDA PMID:26634929; IDA PMID:31604812; IPI with TCP14 PMID:31604812; IDA (exists during response to absence of light) PMID:34405771; 1 more
- RING: located in, IDA PMID:20921156; IDA PMID:21926169; IEA
- AT1G71430: is active in, IDA PMID:41866721 | located in, ISM
- NSI: located in, IDA PMID:12837950; ISM
- AT1G61150 (LisH and RanBPM domains containing protein): is active in, IBA | located in, HDA PMID:28887381; ISM
- PAF2: located in, HDA PMID:28887381; IEA
- ADK: located in, HDA PMID:15610358
- MBD13: located in, HDA PMID:14617066; IEA; ISM
- AT4G02110 (transcription coactivator): is active in, IBA | located in, IDA PMID:36727295
- AT4G05460: located in, IDA PMID:23166809; IEA; ISM
- TIFY7: is active in, IBA | located in, EXP PMID:23169619; IEA; ISM
- HB17: is active in, IBA | located in, IDA PMID:28358040; IEA; ISM
- GRF3: is active in, IBA | located in, IDA PMID:26645252; IDA PMID:25122152; IEA; ISM; 1 more
- HOS15: located in, IDA PMID:18356294; IEA; ISM
- GIP1: is active in, IBA | located in, IDA PMID:16117846; EXP PMID:24484953; EXP PMID:25387999; IEA; 1 more
- GRH1: located in, IDA PMID:15992545; IEA
- EDR1: located in, IDA PMID:21726375; IEA
- MAC3A: is active in, IPI with ERF13 PMID:38366565 | located in, IDA PMID:19629177; IEA; ISM
- AT4G31200 (SWAP (Suppressor-of-White-APricot)/surp RNA-binding domain-containing protein): located in, IDA PMID:36282917; IEA
- UAP56b: located in, IDA PMID:23555998; IEA; ISM
- AT3G15351: is active in, IDA PMID:40026265 | located in, ISM
- LBD13: is active in, IBA | located in, IDA PMID:30627888; ISM
- CIP4: located in, IDA PMID:11226193
- EBF1: located in, IDA PMID:14675533; TAS PMID:14675533; IDA PMID:23166809; IEA
- SIC: located in, EXP PMID:23071326; IDA PMID:26888284; IDA PMID:27624757; IEA; 1 more
- CDT1A: is active in, IBA | located in, IDA PMID:15928083; ISM
- ERF7: is active in, IBA | located in, IC PMID:11487705; IDA PMID:15994908; IEA; ISM
- AT5G48570: located in, EXP PMID:19876748; EXP PMID:24440291; IEA; ISM
- AT1G08410 (P-loop containing nucleoside triphosphate hydrolases superfamily protein): located in, IDA PMID:25319368; IEA
- TOPP4: is active in, IBA | located in, EXP PMID:19329567; EXP PMID:25010794; EXP PMID:25560878; IDA PMID:26704640; 1 more
- PRMT11: is active in, IBA | located in, IDA PMID:17711414; IEA; ISM
- CST: located in, IDA PMID:21219905; IEA
- DEL1: located in, IDA PMID:11867638; IEA; ISM
- ABA2: located in, HDA PMID:28887381
- AGB1: located in, EXP PMID:17492287; EXP PMID:27014878; IEA
- CXIP4 (CAX interacting protein 4): located in, IDA PMID:14960315; IEA; ISM
- HBT: located in, IDA PMID:17944809; IEA; ISM
- GTE6: is active in, IBA | located in, IDA PMID:16166385; IEA; ISM
- EEL (Basic-leucine zipper (bZIP) transcription factor family protein): is active in, IBA | located in, TAS PMID:12084834; IDA PMID:15642716; IPI with GI PMID:32690755; IEA; 1 more
- COR27: is active in, IBA | located in, IDA PMID:27837007; IDA PMID:27990760; IEA; ISM
- HK3 (histidine kinase 3): located in, HDA PMID:28887381
- ty2: located in, HDA PMID:28887381
- TOPII: is active in, IBA | located in, IDA PMID:7838729; ISM
- AT1G09230 (RNA-binding (RRM/RBD/RNP motifs) family protein): located in, IDA PMID:24606192; IEA; ISM
- CPSF30: located in, IDA PMID:16500995; IDA PMID:19573236; IEA; ISM
- AT5G25440: located in, HDA PMID:15610358; ISM
- NTL8: is active in, IBA | located in, IDA PMID:17410378; IDA PMID:18363782; IDA PMID:19704545; IEA; 1 more
- AT5G10900: is active in, IBA | located in, IDA PMID:30760637; IDA PMID:31849124; ISM
- HY5: is active in, IBA | located in, IDA PMID:16829591; IDA PMID:20031914; IDA PMID:26474641; IDA PMID:28412546; 5 more
- AT2G46810: colocalizes with, IDA PMID:30072714 | located in, IEA; ISM
- HSC70-1: located in, HDA PMID:14617066; IDA PMID:21418353; EXP PMID:28004282; IDA PMID:32573848; 1 more
- AT5G04760 (Duplicated homeodomain-like superfamily protein): is active in, IBA | located in, IDA PMID:30014159; IEA; ISM
- NDPK1: located in, EXP PMID:19329564; IEA
- SOFL1 (SOB five-like 1): located in, IDA PMID:29467189; IEA; ISM
- AT3G03870: located in, IDA PMID:41977687; ISM
- GAPC1: located in, HDA PMID:14617066; IDA PMID:32651385; IEA
- BIN4: is active in, IBA | located in, IDA PMID:18055605; IEA
- PGM3: located in, HDA PMID:28887381
- AT1G78310: is active in, IBA | located in, IDA PMID:23451802; IEA; ISM
- AT5G19890: located in, HDA PMID:15610358
- ATAUX2-11: is active in, IBA | located in, IDA PMID:8278386; IEA; ISM
- AT2G02870: is active in, IBA | located in, IDA PMID:21119043; IEA; ISM
- MBD6: located in, IDA PMID:14605234; EXP PMID:15010609; EXP PMID:15805479; EXP PMID:17208509; 5 more
- STY1: is active in, IBA | located in, IDA PMID:20154152; IEA; ISM; ISS PMID:12361963
- AT2G36690: colocalizes with, IDA PMID:29205921 | located in, IEA
- RAD50: located in, IDA PMID:19918061; IEA; ISS; ISM
- AT1G19110: located in, HDA PMID:28887381
- AT1G31690: located in, HDA PMID:28887381
- AT4G14720: is active in, IBA | located in, IDA PMID:27048938; IDA PMID:29991485; IEA; ISM
- CPR5: is active in, IBA | located in, TAS PMID:11846876; IDA PMID:21875893
- AT5G07890: located in, HDA PMID:14617066
- AT1G30580: located in, HDA PMID:28887381
- MRL7: located in, EXP PMID:31201314; IEA
- AT5G58740: located in, IDA PMID:32595686
- AT1G80180: is active in, IBA | located in, IDA PMID:32240168
- ABCF3: located in, HDA PMID:28887381
- AT5G41920: is active in, IBA | located in, IDA PMID:24517883; IEA; ISM
- NAP: is active in, IBA | located in, IDA PMID:16640597; IEA; ISM
- ABH1: is active in, IBA | located in, IDA PMID:12427994; IDA PMID:19453442; IEA; ISM
- AT3G16800: located in, HDA PMID:15610358
- NAP1;1: is active in, IBA | located in, IDA PMID:17041028; IDA PMID:19228338; IEA; ISM
- IYO: is active in, IBA | located in, IDA PMID:21620701; IEA; ISM
- HESO1: located in, IDA PMID:22464191; EXP PMID:25928341; IEA
- HDA18: located in, IDA PMID:23362208; IEA; ISM
- HMGA: is active in, IBA | located in, IDA PMID:17114349; IDA PMID:30576513; IEA
- PTAC7 (plastid transcriptionally active7): located in, IDA PMID:35328480
- UBA 2: is active in, IBA | located in, TAS PMID:9076989
- HAM2: is active in, IBA | located in, IDA PMID:17877703; IEA; ISM
- ERD4: located in, HDA PMID:28887381
- ABI4: is active in, IBA | located in, IDA PMID:24451981; IEA; ISM
- ATXR5: is active in, IBA | located in, IDA PMID:16771839; IEA; ISM
- GRP2: is active in, IBA | located in, IDA PMID:17123099
- ETC1: is active in, IBA | located in, IDA PMID:15584952; IEA; ISM
- AT2G03640: located in, IDA PMID:38136569
- SSP5: located in, HDA PMID:15469496; IDA PMID:20513350; IEA; ISM
- TLL1 (triacylglycerol lipase-like 1): located in, HDA PMID:28887381
- CHR4: is active in, IBA | located in, IDA PMID:32132131; IEA; ISM
- GER3: located in, HDA PMID:14617066
- AT4G39670 (Glycolipid transfer protein (GLTP) family protein): located in, IDA PMID:21443605
- AT3G14100: located in, IDA PMID:24469793; IEA
- ESC: is active in, IBA | located in, IDA PMID:17971039; IDA PMID:18088311; IEA
- AT1G16700: located in, HDA PMID:28887381
- AUR2: is active in, IBA | located in, IDA PMID:15722465; IEA
- CRY1: is active in, IBA | located in, IDA PMID:10221900; HDA PMID:15610358; EXP PMID:18003924; IDA PMID:26724867; 2 more
- ICDH: located in, HDA PMID:28887381
- ABAP1: located in, IDA PMID:18818695; IDA PMID:26538092; IEA
- WRKY25: is active in, IBA | located in, HDA PMID:15610358; IDA PMID:18839316; IEA; ISM
- AT1G18540: located in, HDA PMID:28887381
- PMS1: located in, IC PMID:19115045; IEA; ISM
- AT1G04330: is active in, IBA | located in, IDA PMID:28755319; ISM
- AGL79: is active in, IDA PMID:37148653 | located in, IEA; ISM
- LSH4: is active in, IBA | located in, IDA PMID:21435050; IEA
- SDG25: located in, IDA PMID:19726574; IEA; ISM
- AT1G26930: is active in, IBA | located in, IDA PMID:21119043; IEA; ISM
- AT1G53260: located in, HDA PMID:28887381; ISM
- HSI2: is active in, IBA | located in, IDA PMID:15894743; IEA; ISM
- ABCG11: located in, HDA PMID:28887381
- EB1B: located in, HDA PMID:15469496
- AT1G55450: located in, HDA PMID:28887381
- AtATG18a (Transducin/WD40 repeat-like superfamily protein): located in, IDA PMID:21395886; IEA; ISM
- PFD3: located in, IDA PMID:28412546; ISS; IEA
- AT1G47730: located in, IDA PMID:23166809
- AT1G67340 (HCP-like superfamily protein with MYND-type zinc finger): located in, HDA PMID:15610358; IEA; ISM
- LTPG1: located in, HDA PMID:28887381
- SE: located in, EXP PMID:19245862; IEA; ISS PMID:11402159
- PFT1: located in, IDA PMID:12815435; IEA; ISM
- RIP3: located in, HDA PMID:14617066
- MBD02: located in, IDA PMID:14605234; IDA PMID:15805479; IEA; ISM
- AT5G52820 (WD-40 repeat family protein / notchless protein): located in, IDA PMID:37573563; ISM
- AT1G29350: located in, HDA PMID:28887381; ISM
- AT1G29530: located in, HDA PMID:28887381; ISM
- AT5G62440: is active in, IBA | located in, IDA PMID:15341625; IEA
- HUB2: is active in, IBA | located in, IDA PMID:17329563; IEA; ISM
- LOG5: is active in, IBA | located in, IDA PMID:19837870; IEA
- PRP40B: located in, IDA PMID:19467629; IEA; ISM
- CPL4: located in, IDA PMID:16905668; IEA; ISM
- AT5G66890: located in, IDA PMID:39939758
- AIB: is active in, IBA | located in, IDA PMID:17828375; IDA PMID:23935516; IEA; ISM
- TMAC2: is active in, IBA | located in, IDA PMID:17195036; IEA
- AT4G02200: is active in, IBA | located in, IDA PMID:16786289; IEA; ISM
- RDR6: located in, IDA PMID:17384170; IEA; ISM
- AT1G60420: located in, HDA PMID:28887381
- AT1G19140: located in, HDA PMID:28887381
- HRB1: is active in, IBA | located in, IDA PMID:15705950; IEA
- AT1G29640: is active in, IBA | located in, IDA PMID:36044943; ISM
- CDT1: located in, IDA PMID:29272523; IEA
- AT3G04590: is active in, IDA PMID:41779129; IBA | located in, ISS; IEA
- AT3G54150: located in, IDA PMID:24697753
- MIF3: is active in, IBA | located in, ISS
- MUTE: is active in, IBA | located in, IDA PMID:17183267; IEA; ISM
- NTM1: is active in, IBA | located in, IDA PMID:17098812; IEA; ISM
- CYCA2;3: is active in, IBA | located in, HDA PMID:15610358; IDA PMID:16415207; IDA PMID:20018602; IEA
- DMS11: is active in, IBA | located in, IDA PMID:22555433; IEA; ISM
- EXO70H7: located in, IDA PMID:19895414
- AT3G25840: located in, HDA PMID:15469496; IEA; ISM
- MYB97: is active in, IBA | located in, IDA PMID:23791732; IDA PMID:24278028; IEA; ISM
- TRZ1: located in, TAS PMID:12032089; ISM
- WIH3: is active in, IBA | located in, IDA PMID:29272523
- eIF6A: is active in, IBA | located in, IDA PMID:21098678
- NAC083 (NAC domain containing protein 83): is active in, IBA | located in, EXP PMID:21673078; IEA; ISM
- AT4G21890: located in, HDA PMID:14617066
- GID1A (alpha/beta-Hydrolases superfamily protein): is active in, IBA | located in, IDA PMID:17416730; IDA PMID:29042542; IEA; ISM
- AT5G36790: located in, HDA PMID:15610358
- FBP: located in, IDA PMID:21253566; HDA PMID:28887381; IEA
- OST1: is active in, IBA | located in, IDA PMID:19880399; IDA PMID:26852793; IEA
- ARR9: is active in, IBA | located in, IDA PMID:18642946; IEA
- LHCA3: located in, HDA PMID:28887381
- ANNAT1: located in, HDA PMID:28887381; ISM
- PRL (Minichromosome maintenance (MCM2/3/5) family protein): is active in, IBA | located in, IDA PMID:19357199; ISM
- AT1G60970: located in, HDA PMID:28887381
- WRI1: is active in, IBA | located in, IC PMID:10948255; IEA; ISM
- AT1G18720: located in, HDA PMID:28887381
- NF-YC1: is active in, IBA | located in, IC PMID:10446203; IDA PMID:17138697; IEA; ISM
- MYB12: is active in, IBA | located in, IDA PMID:27033553; IEA; ISM
- AT1G30690: located in, HDA PMID:28887381; ISM
- EIP9: is active in, IBA | located in, IDA PMID:21700722
- LUG: is active in, IBA | located in, IDA PMID:11058164; IEA
- AT5G60570: is active in, IBA | located in, IDA PMID:21119043; IEA
- TLP7: located in, IDA PMID:22751378
- GRF6: is active in, IBA | located in, IDA PMID:15592873; IDA PMID:28344081; IDA PMID:36053201; IEA; 2 more
- SMP2: located in, IDA PMID:35222493; IEA; ISM
- WOX4: is active in, IBA | located in, IDA PMID:20729381; IEA; ISM
- AT2G18860: located in, HDA PMID:14617066; ISM
- AT1G02750: is active in, IBA | located in, IDA PMID:16786289; IEA; ISM
- MYC3: is active in, IBA | located in, IDA PMID:21335373; IEA; ISM
- AT1G67120: is active in, IBA | located in, IDA PMID:30755475; IEA; ISM
- AT2G30766: located in, IDA PMID:30032190
- AT1G22190: is active in, IBA | located in, IC PMID:9192694; IEA; ISM
- AT1G34220: located in, HDA PMID:28887381; ISM
- SUMO2: is active in, IBA | located in, IDA PMID:12482876; IDA PMID:17644626; IEA
- AT5G48310: colocalizes with, IDA PMID:29125669
- AT1G23130: located in, HDA PMID:28887381
- ADA2B: is active in, IBA | located in, IDA PMID:12747832; IEA; ISM
- RABG3E: located in, HDA PMID:28887381
- AT3G57060: is active in, IDA PMID:23929493 | located in, IEA; ISS; ISM
- AT1G35250: located in, HDA PMID:28887381
- mMDH1: located in, HDA PMID:28887381
- HEN2: located in, ISM; ISS PMID:11923195
- emb1507: located in, HDA PMID:28887381; IEA; ISM
- CYT1: located in, IDA PMID:23424245; IEA
- AT2G13950: located in, HDA PMID:14617066; ISM
- TOC1: is active in, IBA | located in, IDA PMID:10926537; IDA PMID:18562312; TAS PMID:19286557; IEA; 1 more
